Gene list: controlling
Species: Homo sapiens
Database: Harmonizome dataset GeneRIF Biological Term Annotations
Description: The act of directing or determining; regulation or maintenance of a function or action; a relation of constraint of one entity (thing or person or group) by another.. A control role is borne by a material in a process in which results obtained from an experimental sample and a control sample are compared. (Experimental Factor Ontology, EFO_0001461)
Set type: biological term
Association: gene-biological term associations from literature-supported statements describing functions of genes
Measurement: association by literature curation

Genes (922):
A1CF, A2M, ABCA2, ACHE, ADA, ADAM10, ADH1C, ADIPOQ, ADM, ADORA1, ADORA3, ADRB2, ADRM1, AFAP1L2, AGAP2, AHR, AICDA, AKAP12, AKR1B10, AKT1, AMELX, AMH, AMOT, ANGPT1, ANXA1,
ANXA2, AOC3, APC, APOBEC1, APOE, APP, AQP7, AQP9, AR, ARAP3, ARF1, ARF6, ARHGAP31, ARHGDIA, ARHGEF1, ATG12, ATG14, ATG5, ATM, ATP6V0A2, ATR, ATRN, AURKA, AURKB, AXIN1,
AXIN2, AXL, B2M, B3GAT3, BACH1, BAG3, BAX, BCAR1, BCAR3, BCL10, BCL2, BCL2A1, BCL2L1, BCL2L14, BCL6, BDNF, BECN1, BGN, BID, BIRC7, BMP1, BMP2, BMP7, BRAF, BRCA1,
BRCA2, BRIP1, BSG, BST2, BTRC, C3, CADM1, CAMK2G, CAMP, CAPN1, CAPN2, CASP3, CASP8, CAT, CAV1, CBL, CCDC8, CCL20, CCL3, CCN3, CCNA1, CCNB1, CCND1, CCNT1, CCP110,
CCR2, CCR5, CCR9, CD163, CD209, CD244, CD274, CD276, CD34, CD4, CD46, CD55, CD82, CDC25A, CDC42, CDH1, CDH2, CDH4, CDH5, CDK1, CDK11B, CDK2, CDK6, CDKL5, CDKN1B,
CDKN1C, CDKN2A, CDX2, CEACAM1, CEBPB, CFTR, CGB3, CHEK1, CHIT1, CHRM2, CHRNA1, CHRNA7, CHST10, CHUK, CKAP4, CLASP2, CLCN1, CLDN5, CLEC16A, CLN5, CLSPN, CNR2, CNTROB, COG1, COG5,
COG7, COIL, COL18A1, COL1A1, COMT, CPAP, CREB1, CREBBP, CROT, CRY1, CSNK1D, CST6, CSTF3, CTBP1, CTCF, CTCFL, CTDSP1, CTLA4, CTNNA1, CTNNB1, CTNND1, CTSB, CUL3, CUL7, CUL9,
CX3CR1, CXCL12, CXCR3, CXCR4, CXCR5, CYP11A1, CYP11B2, CYP17A1, CYP19A1, CYP1B1, DAG1, DAPK1, DAXX, DCP1A, DEPTOR, DGKZ, DICER1, DIO3, DIRAS3, DKK1, DKK2, DLK1, DLL4, DMPK, DNAAF4,
DNAH11, DNMT1, DNMT3B, DOCK2, DRD1, DRD2, DRD4, DRD5, DSC2, DSG2, DST, DUSP6, DYNLT1, DYX8, E2F1, E2F8, EBAG9, ECE1, EDN1, EED, EEIG1, EGF, EGFR, EHD2, EIF2A,
EIF2AK2, EIF4E, EIF4EBP1, EIF4G1, ELK1, ELMO1, EME1, EMILIN1, EN1, ENO1, ENPP2, ENTPD3, EPB41, EPHA2, ERBB2, ERBB4, ESR1, ETS1, ETS2, EWSR1, EZH2, EZR, F11R, F2, F8,
FADD, FAS, FASLG, FBLN5, FBXL17, FBXL4, FBXL7, FBXO11, FBXW7, FCAR, FCGR2B, FERMT1, FERMT3, FGA, FGD1, FGF13, FGF2, FGF23, FGFR2, FGFR3, FIBCD1, FLNA, FLT1, FLVCR1, FMOD,
FMR1, FN1, FOXA1, FOXO1, FOXO3, FOXP3, FOXQ1, FPR2, FSTL1, FTMT, FUT4, FXN, FXYD1, G6PD, GADD45G, GALC, GBA1, GCM1, GCNT1, GDI1, GFI1B, GGA3, GH1, GHRL, GJA1,
GJB2, GLI1, GLI3, GNAT3, GOLGA2, GOLPH3, GORASP1, GP1BA, GP1BB, GRB14, GRHL2, GRIA1, GRIN1, GRIN2B, GSK3B, GTF2I, GUCY1A1, GZMB, GZMM, H2AX, HAMP, HARS1, HBA1, HBB, HCFC1,
HCK, HCST, HDAC2, HDAC5, HDAC6, HFE, HGF, HGS, HIF1A, HLA-A, HLA-B, HLA-G, HLTF, HMGA1, HMGA2, HMOX2, HNF1A, HNF4A, HNRNPD, HOPX, HP, HPSE, HRH3, HSD11B1, HSD11B2,
HSF1, HSP90AA1, HSPA5, HSPB1, HSPB8, HTR6, HTRA1, HTT, ICAM1, ICOS, IDH1, IER3, IFNA1, IFNG, IFT88, IGF1, IGF1R, IGF2R, IGFBP3, IGFBP5, IKBKB, IKBKE, IL10, IL13, IL15,
IL17A, IL1A, IL1B, IL1R2, IL2, IL22, IL32, IL4, IL4R, IL6, ILK, INHA, IRF1, IRF2BP1, IRF2BPL, IRF3, ITGA1, ITGA2, ITGA4, ITGA6, ITGAD, ITGAV, ITGB1, ITGB2, ITGB3,
ITSN2, IVL, JAG1, JAG2, JAK2, JAML, JMJD6, JUN, JUNB, JUP, KAT2A, KAT2B, KAT5, KCNA2, KCNMA1, KCNMB4, KCNN4, KDM4A, KDM6A, KDR, KEAP1, KIF18A, KIF1A, KIF2C, KIFC1,
KISS1, KITLG, KLF2, KLF4, KLF5, KLF9, KLRK1, KMT5A, KRAS, LATS1, LCN2, LCP1, LCP2, LCRB, LEP, LETM1, LGALS1, LGALS3, LGMN, LHCGR, LHX9, LILRB1, LMAN1, LMNA, LPL,
LRP1, LRRC32, LTBP1, LYN, MAF1, MAFA, MAGI1, MAOA, MAOB, MAP2, MAP2K2, MAP3K11, MAP3K5, MAP3K7, MAP6, MAPK1, MAPK12, MAPK14, MAPK3, MAPK8, MAPK9, MAPRE1, MAPT, MATR3, MAVS,
MBD4, MBNL1, MC1R, MCL1, MCOLN1, MCOLN2, MCOLN3, MDC1, MDM2, MDM4, MEF2A, MELK, MEN1, MERTK, MET, MFGE8, MFN2, MID1, MIR10A, MIR126, MIR132, MIR134, MIR141, MIR145, MIR146A,
MIR155, MIR15A, MIR16-1, MIR181A1, MIR181A2, MIR183, MIR1915, MIR198, MIR19A, MIR200A, MIR203A, MIR20A, MIR221, MIR222, MIR24-1, MIR299, MIR29A, MIR302A, MIR30A, MIR33A, MIR33B, MIR34A, MIR375, MIR383, MIR542,
MIR99A, MITF, MME, MMP14, MMP9, MON2, MRE11, MTA1, MTAP, MTOR, MTUS1, MUC1, MUC5AC, MUC5B, MUS81, MYB, MYBL2, MYC, MYCN, MYH1, MYH10, MYL2, MYLK, MYO5A, MYO5B,
MYO5C, MYOCD, NAA10, NAAA, NAPA, NCF1C, NCK1, NCOA3, NDC80, NDRG1, NDRG2, NEDD1, NEDD8, NET1, NEWENTRY, NF1, NF2, NFATC2, NFE2L2, NFIX, NFKB1, NFKB2, NIBAN2, NKX2-1, NLRP3,
NLRP4, NOD1, NOD2, NODAL, NONO, NOP53, NOS1, NOTCH1, NOTCH3, NPM1, NR0B2, NR1H3, NR1I2, NR2C2, NR2E1, NR2F2, NR3C1, NR3C2, NTRK2, NUAK1, OBSL1, OCLN, ORAI1, ORMDL3, OXSR1,
OXTR, P2RX5, P2RX7, P2RY1, P2RY2, P2RY6, PAAF1, PABPC1, PACS1, PARL, PARP1, PAX3, PAX5, PAX6, PCNA, PDCD1, PDCD6IP, PDE4B, PDK2, PDLIM2, PDPK1, PDXK, PDYN, PEA15, PECAM1,
PELP1, PER1, PER2, PES1, PGAM1, PHB2, PHLPP1, PI3, PI4KB, PIAS3, PIAS4, PIDD1, PIGR, PIK3CA, PIK3CG, PIK3R1, PIKFYVE, PIN1, PKM, PKP4, PLA2G2A, PLA2G4A, PLA2G6, PLAT, PLAUR,
PLCG1, PLEKHO1, PLIN1, PLK1, PML, PNPLA2, PNPLA6, POLH, PPARD, PPARG, PPM1A, PPM1G, PPP1R10, PPP1R12A, PPP4C, PRC1, PRDM1, PRDX2, PRF1, PRIMA1, PRKAA1, PRKCA, PRKCD, PRKCE, PRKCH,
PRKCI, PRKD1, PRL, PRLR, PRNP, PROC, PROM1, PRPF31, PSEN1, PSEN2, PSIP1, PTBP1, PTEN, PTGDR, PTGER4, PTGS2, PTK2, PTK2B, PTPN11, PTPN12, PTPN13, RAB11A, RAB11FIP1, RAB1A, RAB3B,
RAB4A, RAC1, RACGAP1, RAD18, RAD23A, RAD51, RAF1, RAN, RAP1B, RARA, RB1, RBBP8, RBL2, RBX1, RELA, RELB, RELN, REST, RGS16, RGS19, RGS4, RHOA, RHOB, RHOC, RIGI,
RILP, RLN1, RNF114, RNF125, RNF8, ROCK1, ROCK2, ROR2, RPL11, RPS6KA1, RPS6KA5, RUNX1, RUNX2, RXRA, SAMHD1, SATB1, SDC2, SDC4, SEMA3B, SENP8, SERPINB5, SERPIND1, SERPINE1, SFN, SFPQ,
SFTPA1, SGMS1, SHOX2, SIGLEC8, SIK1, SIPA1, SIRT1, SKA1, SKA2, SKA3, SKP2, SLAMF1, SLC12A3, SLC1A5, SLC22A2, SLC23A1, SLC23A2, SLC25A11, SLC26A4, SLC35B2, SLC35B3, SLC6A3, SLC6A4, SLC8A1, SLC8B1,
SLPI, SMAD1, SMAD2, SMAD3, SMARCAD1, SMN1, SMPD1, SMURF1, SNAPIN, SNCA, SNRPB, SOCS3, SOD1, SOD3, SON, SORBS2, SORL1, SOX17, SOX2, SOX9, SP1, SPARC, SPART, SPDEF, SPHK1,
SPHK2, SPRED2, SPRY2, SQSTM1, SRC, SREK1, SRF, STAT1, STAT3, STAT5A, STAT5B, STGC3, STIM1, STIM2, STK11, STK39, STMN1, STN1, STUB1, SUMO1, SYK, SYNPO, TAB1, TAOK1, TAS2R38,
TBCB, TBK1, TBP, TBX21, TBX5, TDO2, TEK, TERF1, TFEB, TFPT, TG, TGFA, TGFB1, TGFB3, TGFBR1, TGIF1, THAP12, THBS1, THPO, THRAP3, TIA1, TIPE2, TLR2, TLR4, TLR8,
TLR9, TLX1, TLX3, TMBIM4, TMEM106B, TMPO, TNF, TNFAIP3, TNFRSF11A, TNFRSF11B, TNFRSF1A, TNFRSF1B, TNFSF11, TNNI3, TNS4, TOX2, TP53, TP53BP1, TP63, TRA, TRD, TRH, TRIM28, TRIM32, TRIM5,
TRIP10, TRPV4, TRPV5, TRPV6, TSC2, TSHR, TUB, TUBA1A, TUBG1, TUBGCP5, TWIST1, TYRO3, UBE3A, UBXN6, UCHL1, UGT1A1, UNC93B1, USP34, USP44, USP7, VASP, VAV1, VEGFA, VEGFC, VIPR1,
VTCN1, VTI1B, VWF, WASF1, WASF3, WEE1, WIPI1, WNT5A, WT1, WTAP, XBP1, XIAP, YAP1, YBX1, YWHAQ, ZBTB20, ZBTB38, ZC3HC1, ZEB1, ZEB2, ZFP36, ZNF143
